Reticulocytes, Muller glia
Gallus gallus, singleCellBase

Papers: Gene regulatory networks controlling vertebrate retinal regeneration
Tissue: Muller glia

Markers, PMID 33004674 (1):
HBA1
